Organism: Homo sapiens
Source: DisGeNET, all sources
Class: Congenital Abnormality

Score 0.1 to 0.3 (2):
- CC2D2A (coiled-coil and C2 domain containing 2A)
- TXNDC15 (thioredoxin domain containing 15)

Score below 0.1, mostly text-mined (21):
- CSF2 (colony stimulating factor 2)
- LAMC2 (laminin subunit gamma 2)
- ALX3 (ALX homeobox 3)
- BBS2 (Bardet-Biedl syndrome 2)
- CASP3 (caspase 3)
- CASP8 (caspase 8)
- CASP9 (caspase 9)
- FKTN (fukutin)
- MSX2 (msh homeobox 2)
- PAX3 (paired box 3)
- SOX2 (SRY-box transcription factor 2)
- TFAP2A (transcription factor AP-2 alpha)
- TP53 (tumor protein p53)
- SUFU (SUFU negative regulator of hedgehog signaling)
- MKS1 (MKS transition zone complex subunit 1)
- GRHL3 (grainyhead like transcription factor 3)
- RMND5A (required for meiotic nuclear division 5 homolog A)
- FUZ (fuzzy planar cell polarity protein)
- COL18A1 (collagen type XVIII alpha 1 chain)
- TMEM67 (transmembrane protein 67)
- DNAI3 (dynein axonemal intermediate chain 3)

Disease: Encephalocele
UMLS: C4551722
